GO term: cytoplasmic stress granule disassembly
Species: Mus musculus
Database: Gene Ontology annotations
Description: The disaggregation of a cytoplasmic stress granule into its constituent protein and RNA parts.
Identifier: GO:0035617
Parent terms: is a protein-RNA complex disassembly; is a organelle disassembly
Aspect: biological process
Evidence codes: IBA biological aspect of ancestor; IEA electronic annotation; IMP mutant phenotype; ISO sequence orthology; ISS sequence or structural similarity

Genes annotated directly (7):
- Dyrk3 (dual-specificity tyrosine phosphorylation regulated kinase 3): involved in, ISS; IBA; IEA; ISO
- Faf2 (Fas associated factor family member 2): involved in, ISS; IEA; ISO
- Kif5b (kinesin family member 5B): involved in, IMP PMID:19825938
- Klc1 (kinesin light chain 1): involved in, IMP PMID:19825938
- Trim21 (tripartite motif-containing 21): involved in, ISS; ISO
- Vcp (valosin containing protein): involved in, ISS; IEA; ISO
- Zfand1 (zinc finger, AN1-type domain 1): involved in, ISS; IBA; IEA; ISO
